microRNA set: RP3-525L6.2
Species: Homo sapiens
Database: miEAA, NPInter precursor

microRNAs (2):
- hsa-mir-411
- hsa-mir-181d
